# MP:0003077 abnormal cell cycle

Organism: Mus musculus
Source: Enrichr library MGI Mammalian Phenotype 2017
Set type: genes associated with a phenotype

Genes (105):
- Glrx3 (glutaredoxin 3)
- Wnt6 (WNT family member 6)
- Hspb1 (heat shock protein family B (small) member 1)
- Npm1 (nucleophosmin 1)
- Uhmk1 (U2AF homology motif (UHM) kinase 1)
- Itgb1 (integrin beta 1 (fibronectin receptor beta))
- Lzts1 (leucine zipper, putative tumor suppressor 1)
- Birc6 (baculoviral IAP repeat-containing 6)
- Rnf7 (ring finger protein 7)
- Atm (ataxia telangiectasia mutated)
- Chek2 (checkpoint kinase 2)
- Fign (fidgetin)
- Trim28 (tripartite motif-containing 28)
- Mcph1 (microcephaly, primary autosomal recessive 1)
- Cdk4 (cyclin dependent kinase 4)
- Aifm1 (apoptosis-inducing factor, mitochondrion-associated 1)
- Plrg1 (pleiotropic regulator 1)
- Mad2l2 (MAD2 mitotic arrest deficient-like 2)
- Bmi1 (Bmi1 proto-oncogene, polycomb ring finger)
- Cd79a (CD79A antigen (immunoglobulin-associated alpha))
- Rpl24 (ribosomal protein L24)
- Phactr4 (phosphatase and actin regulator 4)
- Plk3 (polo like kinase 3)
- Jdp2 (Jun dimerization protein 2)
- Polb (polymerase (DNA directed), beta)
- Rpl29 (ribosomal protein L29)
- Lep (leptin)
- Diaph3 (diaphanous related formin 3)
- E2f1 (E2F transcription factor 1)
- Mcm9 (minichromosome maintenance 9 homologous recombination repair factor)
- Ccnf (cyclin F)
- Ubc (ubiquitin C)
- Cirbp (cold inducible RNA binding protein)
- Trp53 (transformation related protein 53)
- Bub1 (BUB1, mitotic checkpoint serine/threonine kinase)
- Zfp830 (zinc finger protein 830)
- Rbm3 (RNA binding motif (RNP1, RRM) protein 3)
- Spi1 (Spi-1 proto-oncogene)
- Chd2 (chromodomain helicase DNA binding protein 2)
- Prmt6 (protein arginine N-methyltransferase 6)
- Plk2 (polo like kinase 2)
- Cul3 (cullin 3)
- Atr (ataxia telangiectasia and Rad3 related)
- Tnfrsf18 (tumor necrosis factor receptor superfamily, member 18)
- Mdm4 (MDM4 regulator of p53)
- Lmna (lamin A)
- Trp73 (transformation related protein 73)
- Prdx1 (peroxiredoxin 1)
- Brd2 (bromodomain containing 2)
- Stat1 (signal transducer and activator of transcription 1)
- Ing1 (inhibitor of growth family, member 1)
- Patz1 (POZ (BTB) and AT hook containing zinc finger 1)
- Uba3 (ubiquitin-like modifier activating enzyme 3)
- Birc5 (baculoviral IAP repeat-containing 5)
- Eef1e1 (eukaryotic translation elongation factor 1 epsilon 1)
- Cdkn2a (cyclin dependent kinase inhibitor 2A)
- Nono (non-POU-domain-containing, octamer binding protein)
- Ywhae (tyrosine 3-monooxygenase/tryptophan 5-monooxygenase activation protein, epsilon polypeptide)
- Sirt2 (sirtuin 2)
- Kat14 (lysine acetyltransferase 14)
- Gnl3 (guanine nucleotide binding protein nucleolar 3)
- Aspm (abnormal spindle microtubule assembly)
- Cux2 (cut-like homeobox 2)
- Cdkn1a (cyclin dependent kinase inhibitor 1A)
- Mafb (MAF bZIP transcription factor B)
- Stk11 (serine/threonine kinase 11)
- En1 (engrailed 1)
- Ddx11 (DEAD/H box helicase 11)
- Rps6 (ribosomal protein S6)
- Ccp110 (centriolar coiled coil protein 110)
- Tgif1 (TGFB-induced factor homeobox 1)
- Foxm1 (forkhead box M1)
- Mcm2 (minichromosome maintenance complex component 2)
- Foxk1 (forkhead box K1)
- Gpx1 (glutathione peroxidase 1)
- Cbx7 (chromobox 7)
- Rbbp8 (retinoblastoma binding protein 8, endonuclease)
- Rel (Rel proto-oncogene, NFKB subunit)
- Mdm2 (MDM2 proto-oncogene)
- H3f3b (H3.3 histone B)
- Tmpo (thymopoietin)
- Hipk2 (homeodomain interacting protein kinase 2)
- Rbx1 (ring-box 1)
- HLA-DOA
- E2f3 (E2F transcription factor 3)
- Cdk2 (cyclin dependent kinase 2)
- Nupr1 (nuclear protein transcription regulator 1)
- Ccnc (cyclin C)
- Dph1 (diphthamide biosynthesis 1)
- Atoh7 (atonal bHLH transcription factor 7)
- Plk1 (polo like kinase 1)
- Gigyf2 (GRB10 interacting GYF protein 2)
- Igf2bp1 (insulin-like growth factor 2 mRNA binding protein 1)
- Hdac1 (histone deacetylase 1)
- Med1 (mediator complex subunit 1)
- Kdm5a (lysine demethylase 5A)
- Mcm4 (minichromosome maintenance complex component 4)
- Nbn (nibrin)
- Brca1 (breast cancer 1, early onset)
- Ptpn6 (protein tyrosine phosphatase, non-receptor type 6)
- Prmt2 (protein arginine N-methyltransferase 2)
- Wdfy3 (WD repeat and FYVE domain containing 3)
- Faap20 (Fanconi anemia core complex associated protein 20)
- Jund (jun D proto-oncogene, AP-1 transcription factor subunit)
- Tmod3 (tropomodulin 3)
